Gene set: GOBP_REGULATION_OF_DENDRITE_DEVELOPMENT
Species: Homo sapiens
Database: MSigDB 2026.2.Hs, GO biological process
Description: regulation of dendrite development
Exact source: GO:0050773

Members (89):
MFSD2A, GSK3B, RAB17, ARF6, GORASP1, RELN, SMAD1, DPYSL5, RAPGEF2, CHRNA3, DCC, OBSL1, SEMA4D, TNIK, SARM1, CAPRIN1, MARK1, EPHB2, ZDHHC15, IL1RAPL1, PARP6, MGARP, MAPRE3, DHX36, DAB2IP,
PAFAH1B1, KIAA0319, ABL1, PTN, SDC2, CDKL3, YWHAH, EZH2, TBC1D24, CSMD3, RAB21, NEDD4L, EPHA4, FZD4, BMPR1A, CDKL5, CUL7, DBN1, TRPC5, ALK, SEZ6, KHDC3L, CHRNB2, CAMSAP2, BAIAP2,
ZNF296, COBL, CAPRIN2, NUMBL, HECW1, GPRASP3, FBXW8, CAMK1D, LRP8, CAMK2B, KCTD12, CUX1, RTN4IP1, BMP7, DGKG, ARMCX5-GPRASP2, BCL11A, PACSIN1, LZTS1, PREX1, ANKRD27, HECW2, KNDC1, BMP5, STAU2,
CUX2, NEDD4, SLC30A1, ANAPC2, NSMF, PTPRD, EEF2K, ADGRB3, EFHC2, CARM1, VLDLR, RAP2A, CDC20, SS18L1
